Gene list: MP:0010957 abnormal aerobic respiration
Species: Mus musculus
Database: Enrichr library MGI Mammalian Phenotype 2017
Set type: genes associated with a phenotype

Genes (15):
- Acss1 (acyl-CoA synthetase short-chain family member 1)
- Cat (catalase)
- Ctf1 (cardiotrophin 1)
- Slc25a12 (solute carrier family 25 (mitochondrial carrier, Aralar), member 12)
- Slc25a4 (solute carrier family 25 (mitochondrial carrier, adenine nucleotide translocator), member 4)
- Acacb (acetyl-Coenzyme A carboxylase beta)
- Sod2 (superoxide dismutase 2, mitochondrial)
- Sat1 (spermidine/spermine N1-acetyl transferase 1)
- Hbb-b1 (hemoglobin, beta adult major chain)
- Bco2 (beta-carotene oxygenase 2)
- Bscl2 (BSCL2 lipid droplet biogenesis associated, seipin)
- Sqstm1 (sequestosome 1)
- Plec (plectin)
- Coq7 (demethyl-Q 7)
- Hba-a1 (hemoglobin alpha, adult chain 1)
